Organism: Gallus gallus
Source: Gene Ontology annotations
Aspect: molecular function
Evidence codes: IBA biological aspect of ancestor; IEA electronic annotation

Genes annotated directly (3):
- SRP14 (signal recognition particle 14): enables, IEA
- SRP68 (signal recognition particle 68): enables, IEA
- SRP54 (signal recognition particle 54): enables, IBA; IEA

GO term: endoplasmic reticulum signal sequence receptor activity
Binding to an endoplasmic reticulum signal peptide, a short stretch of amino acids found in a protein that acts as a signal to localize the protein to the endoplasmic reticulum.
Identifier: GO:0030942
Synonyms: ER signal peptide binding
Parent terms: is a signal sequence receptor activity
